Organism: Rattus norvegicus
Source: Alliance of Genome Resources disease annotations
Evidence codes: IEA electronic annotation

Associated genes (1):
- Sigmar1 (sigma non-opioid intracellular receptor 1): implicated via orthology, IEA based on ERG2 (Sce), SIGMAR1 (Hsa)

Disease: amyotrophic lateral sclerosis type 16
An amyotrophic lateral sclerosis that has material basis in mutation in the SIGMAR1 gene (SETX) on chromosome 9.
Identifier: DOID:0060207
Synonyms: ALS16; amyotrophic lateral sclerosis 16; amyotrophic lateral sclerosis 16, juvenile
Parent terms: is a amyotrophic lateral sclerosis
